GO term: negative regulation of HRI-mediated signaling
Species: Sus scrofa
Database: Gene Ontology annotations
Description: Any process that stops, prevents, or reduces the frequency, rate or extent of HRI-mediated signaling.
Identifier: GO:0141191
Parent terms: is a biological regulation
Aspect: biological process
Evidence codes: IEA electronic annotation

Genes annotated directly (2):
- KCMF1 (potassium channel modulatory factor 1): involved in, IEA
- UBR4 (ubiquitin protein ligase E3 component n-recognin 4): involved in, IEA
